Organism: Mus musculus
Source: MSigDB 2026.2.Mm, Mammalian Phenotype Ontology

Members (45):
- B2m (beta-2 microglobulin)
- Cd247 (CD247 antigen)
- Cd274 (CD274 antigen)
- Dusp14 (dual specificity phosphatase 14)
- Ebi3 (Epstein-Barr virus induced gene 3)
- Fbn1 (fibrillin 1)
- Gadd45b (growth arrest and DNA-damage-inducible 45 beta)
- Gadd45g (growth arrest and DNA-damage-inducible 45 gamma)
- Gpr174 (G protein-coupled receptor 174)
- Ifngr2 (interferon gamma receptor 2)
- Il1rn (interleukin 1 receptor antagonist)
- Il2 (interleukin 2)
- Il6 (interleukin 6)
- Il9r (interleukin 9 receptor)
- Irf4 (interferon regulatory factor 4)
- Itgb2 (integrin beta 2)
- Lgals9 (lectin, galactose binding, soluble 9)
- Map4k3 (mitogen-activated protein kinase kinase kinase kinase 3)
- Mapk8 (mitogen-activated protein kinase 8)
- Mapk9 (mitogen-activated protein kinase 9)
- Mbd2 (methyl-CpG binding domain protein 2)
- Mir155 (microRNA 155)
- Nfkbiz (nuclear factor of kappa light polypeptide gene enhancer in B cells inhibitor, zeta)
- Nkg7 (natural killer cell group 7 sequence)
- Nlrp3 (NLR family, pyrin domain containing 3)
- Nup210 (nucleoporin 210)
- Pcsk1 (proprotein convertase subtilisin/kexin type 1)
- Pdcd1 (programmed cell death 1)
- Prkcq (protein kinase C, theta)
- Ptger1 (prostaglandin E receptor 1 (subtype EP1))
- Reg3g (regenerating islet-derived 3 gamma)
- Rel (Rel proto-oncogene, NFKB subunit)
- Sema4a (sema domain, immunoglobulin domain (Ig), transmembrane domain (TM) and short cytoplasmic domain, (semaphorin) 4A)
- Sh2d1a (SH2 domain containing 1A)
- Sit1 (suppression inducing transmembrane adaptor 1)
- Slc1a5 (solute carrier family 1 (neutral amino acid transporter), member 5)
- Stat6 (signal transducer and activator of transcription 6)
- Tap1 (transporter 1, ATP-binding cassette, sub-family B (MDR/TAP))
- Tbx21 (T-box 21)
- Tgfb1 (transforming growth factor, beta 1)
- Tnfsf12 (tumor necrosis factor (ligand) superfamily, member 12)
- Unc93b1 (unc-93 homolog B1, TLR signaling regulator)
- Vsig4 (V-set and immunoglobulin domain containing 4)
- Vtcn1 (V-set domain containing T cell activation inhibitor 1)
- Zranb1 (zinc finger, RAN-binding domain containing 1)

Gene set: MP_ABNORMAL_T_HELPER_1_CELL_MORPHOLOGY
any structural anomaly of the type of T-helper cell whose cytokine production favors cellular immune responses and delayed type hypersensitivity
Exact source: MP:0002433
